# hyperthyroxinemia

Organism: Xenopus laevis
Source: Alliance of Genome Resources disease annotations
Evidence codes: IEA electronic annotation

A thyroid gland disease that is characterized by elevated thyroxine levels in the blood.

Associated genes (2):
- alb.L (albumin L homeolog): marker via orthology, IEA based on ALB (Hsa) | implicated via orthology, IEA based on ALB (Hsa)
- alb.S (albumin S homeolog): implicated via orthology, IEA based on ALB (Hsa) | marker via orthology, IEA based on ALB (Hsa)

Further genes annotated to more specific terms (4):
ttr.L, thrb.L, ttr.S, thrb.S

Identifier: DOID:2855
Synonyms: hyperthyroxinemias
Parent terms: is a thyroid gland disease
Child terms with annotated genes: dystransthyretinemic hyperthyroxinemia (2); thyroid hormone resistance syndrome (2)
